DNA-templated transcription
Drosophila melanogaster, Gene Ontology annotations

The synthesis of an RNA transcript from a DNA template.

Identifier: GO:0006351
Synonyms: DNA-dependent transcription; transcription, DNA-dependent; transcription, DNA-templated
Parent terms: is a RNA biosynthetic process; part of gene expression
Child terms with annotated genes: promoter clearance during DNA-templated transcription (8); DNA-templated transcription initiation (121); DNA-templated transcription termination (27); DNA-templated transcription elongation (48); transcription by RNA polymerase I (18); transcription by RNA polymerase II (142); transcription by RNA polymerase III (30); mitochondrial transcription (6); mRNA transcription (8); snRNA transcription (7); sno(s)RNA transcription (1); rRNA transcription (21); tRNA transcription (13); miRNA transcription (1); piRNA transcription (1)
Aspect: biological process
Evidence codes: IDA direct assay; IEA electronic annotation; ISS sequence or structural similarity; TAS traceable author statement

Genes annotated directly (4):
- dac (dachshund): involved in, TAS PMID:10821764
- CycT (Cyclin T): involved in, IDA PMID:10766736
- CG7101 (uncharacterized protein): involved in, ISS
- Cdk9 (Cyclin-dependent kinase 9): involved in, IDA PMID:10766736

Genes annotated directly: involved in, IEA (160):
acj6, ADD1, Adf1, aly, aop, az2, Bap170, brwl, bs, Camta, Cdc5, CG10904, CG10949, CG11504, CG11723, CG12155, CG12609, CG12768, CG13204, CG13293, CG15601, CG1602, CG1620, CG16779, CG30403,
CG31627, CG3163, CG31875, CG33017, CG3386, CG34224, CG3919, CG4004, CG42526, CG4404, CG45071, CG46439, CG5180, CG5953, CG6163, CG6276, CG6683, CG7745, CG8117, CG8119, CG8281, CG8765, CG8944, CG9727, CG9948,
Coop, CoRest, cwo, CycH, Dlip3, Dyro, EcR, eg, Eip74EF, Eip75B, Eip78C, ERR, Ets21C, Ets65A, Ets97D, Ets98B, ey, eyg, ftz-f1, gcm, Gug, Hesr, Hira, Hmr, Hnf4,
hng1, hng2, hng3, Hr3, Hr38, Hr4, Hr51, Hr78, Hr83, htk, Ino80, Irbp18, jigr1, Kdm4A, Kdm4B, Kdm5, kni, knrl, lz, mbf1, Mef2, Mes2, mip130, MRG15, MTA1-like,
Myb, nej, Nf-YA, NfI, nub, nvy, osa, Pbp95, pdm2, pdm3, Polr1A, Polr1B, Polr1C, Polr1D, Polr1E, Polr1H, Polr2A, Polr2B, Polr2C, Polr2E, Polr2F, Polr2G, Polr2H, Polr2I, Polr2J,
Polr2K, Polr2L, Polr3A, Polr3B, Polr3C, Polr3E, Polr3H, Polr3K, PolrMT, Poxn, pps, pros, retn, Rfx, rgr, run, RunxA, RunxB, Sidpn, slbo, spen, Ssl1, stwl, sv, svp,
Taf4, Tfb1, TfIIEalpha, TfIIEbeta, TfIIS, toe, toy, ush, usp, vvl

Further genes annotated to more specific terms (150):
- Pbp49 (PSEA-binding protein 49kD)
- TfIIA-S (Transcription-factor-IIA-S)
- asun (asunder)
- IntS11 (Integrator 11)
- IntS9 (Integrator 9)
- Ssu72 (Ssu72 CTD phosphatase)
- Polr3F (RNA polymerase III subunit F)
- pho (pleiohomeotic)
- ear (ENL/AF9-related)
- Cdk12 (Cyclin-dependent kinase 12)
- IntS2 (Integrator 2)
- Taf11 (TBP-associated factor 11)
- ash2 (absent, small, or homeotic discs 2)
- tara (taranis)
- lds (lodestar)
- dre4 (dre4)
- l(2)37Cd (lethal (2) 37Cd)
- CG11076 (uncharacterized protein)
- EloC (Elongin C)
- Eaf (ELL-associated factor)
- Pcf11 (Pcf11 cleavage and polyadenylation factor subunit)
- sa (spermatocyte arrest)
- CG42516 (uncharacterized protein)
- Spt5 (Spt5)
- mtTFB2 (mitochondrial transcription factor B2)
- CG42588 (uncharacterized protein)
- CG14450 (uncharacterized protein)
- Trf5 (TBP-related factor 5)
- Polr2D (RNA polymerase II subunit D)
- Taf9 (TBP-associated factor 9)
- CG9899 (uncharacterized protein)
- Setx (Senataxin)
- Gas41 (Gas41)
- TAF1C-like (TATA box-binding protein-associated factor RNA polymerase I subunit C-like)
- TfIIA-L (Transcription factor IIA L)
- Paip2 (polyA-binding protein interacting protein 2)
- Ada3 (transcriptional Adaptor 3)
- NC2beta (Negative Cofactor 2beta)
- CG6220 (uncharacterized protein)
- Polr3I (RNA polymerase III subunit I)
- EloB (Elongin B)
- IntS1 (Integrator 1)
- Mekk1 (Mekk1)
- brat (brain tumor)
- Spt3 (Spt3)
- omd (oocyte maintenance defects)
- Taf7 (TBP-associated factor 7)
- mTTF (mitochondrial transcription termination factor)
- CG32104 (uncharacterized protein)
- Polr3G (RNA polymerase III subunit G)
- Bdp1 (B double prime 1)
- Tfb4 (Transcription factor B4)
- IntS10 (Integrator 10)
- Taf2 (TBP-associated factor 2)
- CG15160 (uncharacterized protein)
- CG10931 (uncharacterized protein)
- mrn (marionette)
- TfIIA-S-2 (TfIIA-S-2)
- mTerf5 (mitochondrial transcription termination factor 5)
- Taf8 (TBP-associated factor 8)
- TFAM (mitochondrial transcription factor A)
- CG8569 (uncharacterized protein)
- Trf2 (TATA box binding protein-related factor 2)
- mia (meiosis I arrest)
- MED8 (Mediator complex subunit 8)
- Taf13 (TBP-associated factor 13)
- Mat1 (Menage a trois 1)
- zld (zelda)
- Pbp45 (PSEA-binding protein 45kD)
- Arp6 (Actin-related protein 6)
- TfIIFbeta (Transcription factor TFIIFbeta)
- CG10887 (uncharacterized protein)
- Polr3D (RNA polymerase III subunit D)
- NC2alpha (Negative Cofactor 2alpha)
- brm (brahma)
- TfIIB (Transcription factor IIB)
- caz (cabeza)
- Su(Tpl) (Suppressor of Triplolethal)
- Cdk7 (Cyclin-dependent kinase 7)
- Saf6 (SAGA factor-like TAF6)
- Ice1 (Interacts with the C terminus of ELL 1)
- wds (will die slowly)
- TfIIFalpha (Transcription factor IIFalpha)
- CG6244 (uncharacterized protein)
- gpp (grappa)
- Taf6 (TBP-associated factor 6)
- Rat1 (Rat1 5'-3' exoribonuclease)
- IntS3 (Integrator 3)
- ash1 (absent, small, or homeotic discs 1)
- M1BP (Motif 1 Binding Protein)
- Taf12L (TBP-associated factor 30kD subunit alpha-2)
- IntS6 (Integrator 6)
- tna (tonalli)
- IntS12 (Integrator 12)
- PCID2 (PCI domain-containing protein 2)
- Ada2b (transcriptional Adaptor 2b)
- Taf12 (TBP-associated factor 12)
- cuff (cutoff)
- CG12674 (uncharacterized protein)
- IntS8 (Integrator 8)
- nht (no hitter)
- udd (under-developed)
- CG32856 (uncharacterized protein)
- CG14930 (uncharacterized protein)
- Atu (Another transcription unit)
- Xpd (Xeroderma pigmentosum D)
- Taf10 (TBP-associated factor 10)
- Taf1 (TBP-associated factor 1)
- Ssrp (Structure specific recognition protein)
- Ctr9 (Ctr9)
- Trf4 (TBP-related factor 4)
- hay (haywire)
- defl (deflated)
- Brf (Brf RNA polymerase III subunit)
- esc (extra sexcombs)
- skd (skuld)
- Utx (Utx histone demethylase)
- CG40228 (uncharacterized protein)
- CG8950 (uncharacterized protein)
- Taf5 (TBP-associated factor 5)
- Mnn1 (Menin 1)
- rhi (rhino)
- IntS4 (Integrator 4)
- Ndf (Nucleosome-destabilizing factor)
- Tbp (TATA binding protein)
- e(y)2 (enhancer of yellow 2)
- TAF1B (TATA box-binding protein-associated factor RNA polymerase I subunit B)
- Tfb5 (Transcription factor B5)
- PNUTS (Phosphatase 1 nuclear targeting subunit)
- CG7099 (uncharacterized protein)
- Rtf1 (Rtf1)
- moon (moonshiner)
- CG5815 (uncharacterized protein)
- spt4 (spt4)
- Prp40 (pre-mRNA processing factor 40)
- IntS14 (Integrator 14)
- Spt6 (Spt6)
- e(y)2b (enhancer of yellow 2b)
- hyx (hyrax)
- Pp2A-29B (Protein phosphatase 2A at 29B)
- Trf (TBP-related factor)
- atms (antimeros)
- Polr2M (RNA polymerase II subunit M)
- lilli (lilliputian)
- mts (microtubule star)
- Polr1F (RNA polymerase I subunit F)
- Tif-IA (Tif-IA)
- can (cannonball)
- EloA (Elongin A)
- Taf10b (TBP-associated factor 10b)
